# ciliary part

Organism: Homo sapiens
Source: Harmonizome dataset GO Cellular Component Annotations 2015
Set type: cellular component

Any constituent part of a cilium, a specialized eukaryotic organelle that consists of a filiform extrusion of the cell surface. Each cilium is bounded by an extrusion of the cytoplasmic (plasma) membrane, and contains a regular longitudinal array of microtubules, anchored basally in a centriole. (Gene Ontology, GO_0044441)

Genes (278):
PKHD1, INVS, PDE6B, SUFU, RSPH9, BBS9, SLC26A6, CCSAP, GLI1, ARFGEF2, CEP126, KIF3B, GLI3, CEP89, DNAH3, RP2, KIF2A, DZIP1, PRKAR1A, TOPORS, DZIP1L, MAP1LC3B, EVC2, AMBRA1, PRKACA,
SSX2IP, CFAP221, CLTB, IFT20, BBS1, PGK2, ABCA4, PRKAR1B, SPEF1, SHANK2, PRKAR2A, ARL6, TULP3, EFHC1, IFT46, IRS1, PCNT, INPP5E, KIF5B, GNAT3, GLIPR1L1, KIF3A, RAB8A, RPGR, CPLANE2,
GUCA1B, CIMAP1A, DNAH9, FBF1, CTSH, SHANK3, AHI1, SPAG16, CEP83, PSEN1, RTTN, TMEM17, PRKAR2B, DNAH6, RSPH4A, NEK8, DYNLL1, PIK3C3, WDPCP, GPR161, TMEM67, RAB28, DYNLRB1, PKD1L1, CIMAP3,
BBS5, AKAP3, MARK4, SEPTIN12, SSNA1, UMOD, DYNLT4, KIF3C, CCDC39, PSEN2, DYNLRB2, BBOF1, CEP19, IFT52, HHIP, AKAP4, ODF2, PROM1, TBC1D30, GNB1, SPTBN5, DNAH1, UNC119B, TAS2R4, PDE6A,
BBS4, PRPH, TCTN1, IFT80, IFT22, ARL13B, EPS15, MKS1, WDR19, RPGRIP1L, GUCA1C, MNS1, CROCC, NPHP1, IFT70B, GNAT1, ODF1, TTC8, ATG7, B9D1, SLC26A3, LDHA, RP1, TTC21B, CETN2,
IFT38, IFT172, CILK1, EVC, DHRS3, ODF4, DYNC2I1, TAS2R43, DRC1, IFT122, TCTN3, NEDD1, DYNC2I2, TUBG1, CEP41, IFT27, SEPTIN2, AGBL2, CYS1, KCTD10, IFT43, CNGA2, CEP162, KIF7, CNGA3,
MACIR, OPN1SW, GUCA1A, TTLL3, DNAH8, PKD2L1, SPEF2, DNAH5, PACRG, BBS7, POC1A, DNAH2, PKD2, TXNDC2, KIF17, GUCY2F, TTLL6, WDR35, FLACC1, C2CD3, KIAA0586, DISC1, GNGT1, SPATA7, ATG16L1,
KLC1, AKT1, SSTR3, IFT25, NPHP4, PCM1, CATSPERG, PTPN23, PIK3R4, SPAG6, GNAT2, SEPTIN4, IFT140, CFAP46, CATSPERD, PDE6G, SEPTIN7, PTCHD3, DNALI1, AK2, DNAAF1, OFD1, DNAI2, APP, RPGRIP1,
KLC3, AKAP9, CFAP20, CNGA4, CNGA1, NHERF1, AKAP14, CATSPER4, DNAAF19, GRK1, ROM1, IFT54, ODAD1, GUCY2D, PRKACG, PRKACB, PFKM, IFT56, SCNN1A, PKD1, KNCN, MCHR1, NAPEPLD, CASK, PROM2,
CEP290, NME7, MAPT, IFT81, ODAD2, CYLD, CEP20, POC1B, GAPDHS, IFT57, TAS2R46, IFT88, HK1, TBC1D7, CABYR, CNGB1, SCLT1, TMEM237, TCTN2, B9D2, DNAH7, TSPEAR, CFAP74, CFAP126, EZR,
FSCB, DYNC2H1, AGBL4, CC2D2A, ODAD3, DYNLL2, GSTM3, DYNC2LI1, KIFAP3, IFT74, ATG14, TMEM231, FAM161A, GABARAP, SMO, KLC2, ULK3, PGAM4, BBS2, TTBK2, TMEM216, CEP164, GLI2, RHO, PTCH1,
ATG5, AK1, PHLPP2

Link: http://amigo.geneontology.org/amigo/term/GO:0044441
